protein targeting to membrane
Homo sapiens, miEAA, miRPathDB GO Biological process mature

microRNAs (25):
hsa-miR-4477a hsa-miR-186-5p hsa-miR-4464 hsa-miR-1296-5p hsa-miR-25-3p hsa-miR-3678-5p hsa-miR-652-3p hsa-miR-16-5p hsa-miR-423-3p hsa-miR-22-3p hsa-miR-100-5p hsa-miR-1180-3p hsa-miR-503-5p hsa-miR-331-3p hsa-miR-615-3p hsa-miR-484 hsa-miR-324-3p hsa-miR-92b-3p hsa-miR-1260b hsa-miR-149-5p hsa-miR-92a-3p hsa-miR-505-5p hsa-miR-31-5p hsa-miR-744-5p hsa-miR-125b-5p
